Stahl ear
Homo sapiens, Human Phenotype Ontology gene annotations

The presence of a supernumerary, i.e. third, crus of the helix in the helix, arising at or above the normal bifurcation of the antihelix.

Identifier: HP:0100015
Synonyms: Additional crus; Third crus
Parent terms: is a Additional crus of antihelix

Genes with this phenotype in their diseases (3):
- SEPHS1 (selenophosphate synthetase 1): Ververi-Brady syndrome 2 (OMIM:621325, 1/5)
- SLC16A2 (solute carrier family 16 member 2): Allan-Herndon-Dudley syndrome (OMIM:300523)
- SALL1 (spalt like transcription factor 1): Townes-Brocks syndrome 1 (OMIM:107480)
